Organism: Mus musculus
Source: miEAA, GO Annotations indirect mature

microRNAs (49):
mmu-miR-340-5p, mmu-miR-425-5p, mmu-miR-3065-5p, mmu-miR-196b-5p, mmu-miR-122-5p, mmu-miR-29b-2-5p, mmu-miR-15a-5p, mmu-let-7b-5p, mmu-miR-466k, mmu-miR-466d-5p, mmu-miR-362-5p, mmu-miR-130b-3p, mmu-miR-370-3p, mmu-miR-141-3p, mmu-miR-324-3p, mmu-miR-145a-5p, mmu-miR-466i-5p, mmu-miR-495-3p, mmu-miR-301b-3p, mmu-miR-335-3p, mmu-miR-3069-3p, mmu-miR-27a-3p, mmu-miR-23b-3p, mmu-miR-140-5p, mmu-miR-21a-5p,
mmu-miR-877-3p, mmu-miR-23a-3p, mmu-miR-501-5p, mmu-miR-378a-3p, mmu-miR-378b, mmu-miR-1897-5p, mmu-miR-129-5p, mmu-miR-687, mmu-miR-466l-5p, mmu-miR-297a-5p, mmu-miR-181b-5p, mmu-miR-200a-3p, mmu-miR-1199-5p, mmu-miR-2136, mmu-miR-1192, mmu-miR-181a-5p, mmu-miR-196a-5p, mmu-miR-9-5p, mmu-miR-136-5p, mmu-miR-3095-3p, mmu-miR-541-5p, mmu-miR-199a-5p, mmu-miR-149-5p, mmu-miR-31-5p

microRNA set: pathway-restricted SMAD protein phosphorylation (GO:0060389)
